Disease: complex cortical dysplasia with other brain malformations 7
Species: Danio rerio
Database: Alliance of Genome Resources disease annotations
Description: A complex cortical dysplasia with other brain malformations that is characterized by abnormalities in coritcal brain development that has material basis in autosomal dominant inheritance of heterozygous mutation in the tubulin beta 2B class IIb (TUBB2B) gene on chromosome 6p25.
Identifier: DOID:0090132
Synonyms: CDCBM7; PMGYSA; polymicrogyria due to TUBB2B mutation; polymicrogyria, symmetric or asymmetric; TUBB2B-RELATED CORTICAL MALFORMATION
Parent terms: is a autosomal dominant disease; is a complex cortical dysplasia with other brain malformations
Evidence codes: IEA electronic annotation

Associated genes (8):
- tubb2 (tubulin, beta 2A class IIa): implicated via orthology, IEA based on TUB2 (Sce), TUBB2B (Hsa), Tubb2b (Mmu)
- tubb4ba (tubulin, beta 4B class IVba): implicated via orthology, IEA based on TUB2 (Sce)
- tubb4bl (tubulin, beta 4B class IVb-like): implicated via orthology, IEA based on TUB2 (Sce)
- tubb2b (tubulin, beta 2b): implicated via orthology, IEA based on TUB2 (Sce), TUBB2B (Hsa)
- zgc:65894 (zgc:65894): implicated via orthology, IEA based on TUB2 (Sce)
- tubb4bb (tubulin, beta 4B class IVbb): implicated via orthology, IEA based on TUB2 (Sce)
- tubb5 (tubulin, beta 5): implicated via orthology, IEA based on TUB2 (Sce)
- tuba4l (tubulin, alpha 4 like): implicated via orthology, IEA based on Tuba8 (Mmu)
